glycerophosphoinositol inositolphosphodiesterase activity
Homo sapiens, Gene Ontology annotations

Catalysis of the reaction: H2O + 1-(sn-glycero-3-phospho)-1D-myoinositol = 1D-myo-inositol 1-phosphate + glycerol.

Identifier: GO:0047394
Synonyms: 1,2-cyclic-inositol-phosphate phosphodiesterase activity
Parent terms: is a phosphoric diester hydrolase activity
Aspect: molecular function
Evidence codes: IEA electronic annotation

Genes annotated directly (1):
- GDPD2 (glycerophosphodiester phosphodiesterase domain containing 2): enables, IEA
